# ZNF610

Organism: Homo sapiens
Source: miEAA, NPInter mature

microRNAs (9):
hsa-miR-19a-3p, hsa-miR-1257, hsa-miR-1227-3p, hsa-miR-409-3p, hsa-miR-541-3p, hsa-miR-4272, hsa-miR-129-2-3p, hsa-miR-19b-2-5p, hsa-miR-19b-1-5p
